glucocorticoid biosynthetic process
Mus musculus, Gene Ontology annotations

The chemical reactions and pathways resulting in the formation of glucocorticoids, hormonal C21 corticosteroids synthesized from cholesterol.

Identifier: GO:0006704
Synonyms: glucocorticoid anabolism; glucocorticoid biosynthesis; glucocorticoid formation; glucocorticoid synthesis
Parent terms: is a glucocorticoid metabolic process; is a steroid hormone biosynthetic process
Child terms with annotated genes: cortisol biosynthetic process (5)
Aspect: biological process
Evidence codes: IBA biological aspect of ancestor; IDA direct assay; IEA electronic annotation; IGI genetic interaction; IMP mutant phenotype; ISO sequence orthology; ISS sequence or structural similarity

Genes annotated directly (9):
- Cyp17a1 (cytochrome P450, family 17, subfamily a, polypeptide 1): acts upstream of or within, IDA PMID:7588219 | involved in, IEA
- Hsd3b1 (hydroxy-delta-5-steroid dehydrogenase, 3 beta- and steroid delta-isomerase 1): involved in, IDA PMID:30018003
- Hsd11b1 (hydroxysteroid 11-beta dehydrogenase 1): involved in, ISO
- Cyp21a1 (cytochrome P450, family 21, subfamily a, polypeptide 1): involved in, IGI with UniProtKB:P08686 PMID:10602386; IDA PMID:30018003; IMP PMID:7925109; IBA
- Cyp11a1 (cytochrome P450, family 11, subfamily a, polypeptide 1): involved in, IBA
- Crh (corticotropin releasing hormone): acts upstream of or within, IMP PMID:10861000
- Star (steroidogenic acute regulatory protein): involved in, ISS; IEA; ISO
- Cyp11b1 (cytochrome P450, family 11, subfamily b, polypeptide 1): acts upstream of or within, IMP PMID:10224232; IDA PMID:1686470; IDA PMID:8645611 | involved in, IDA PMID:1686470; ISO
- Cyp11b2 (cytochrome P450, family 11, subfamily b, polypeptide 2): involved in, IBA

Further genes annotated to more specific terms (1):
- Cacna1h (calcium channel, voltage-dependent, T type, alpha 1H subunit)
